Organism: Saccharomyces cerevisiae S288C
Source: Gene Ontology annotations
Aspect: biological process
Evidence codes: IEA electronic annotation; RCA reviewed computational analysis

Genes annotated directly (6):
- PHS1 (enoyl-CoA hydratase PHS1): involved in, RCA
- ERG10 (acetyl-CoA C-acetyltransferase): involved in, RCA
- CIR1 (Cir1p): involved in, IEA
- FDC1 (putative phenylacrylic acid decarboxylase FDC1): involved in, IEA
- FOX2 (bifunctional hydroxyacyl-CoA dehydrogenase/enoyl-CoA hydratase FOX2): involved in, RCA
- ADH4 (alcohol dehydrogenase ADH4): involved in, IEA

Further genes annotated to more specific terms (99):
- BAT1 (branched-chain-amino-acid transaminase BAT1)
- AGX1 (alanine--glyoxylate transaminase)
- CYS3 (cystathionine gamma-lyase CYS3)
- PRO3 (pyrroline-5-carboxylate reductase)
- ADH2 (alcohol dehydrogenase ADH2)
- SPS19 (2,4-dienoyl-CoA reductase (NADPH))
- ECI1 (dodecenoyl-CoA isomerase)
- EHT1 (medium-chain fatty acid ethyl ester synthase/esterase)
- SFA1 (bifunctional alcohol dehydrogenase/S-(hydroxymethyl)glutathione dehydrogenase)
- MPO1 (2-hydroxy-palmitic acid dioxygenase MPO1)
- ACS1 (acetate--CoA ligase 1)
- PCS60 (Pcs60p)
- ADH3 (alcohol dehydrogenase ADH3)
- EHD3 (mitochondrial 37S ribosomal protein mS47 EHD3)
- DCI1 (putative dodecenoyl-CoA isomerase DCI1)
- RPN11 (proteasome regulatory particle lid subunit RPN11)
- YHR140W (uncharacterized protein)
- DLD1 (D-lactate dehydrogenase)
- BIO1
- PUT2 (1-pyrroline-5-carboxylate dehydrogenase)
- ADH1 (alcohol dehydrogenase ADH1)
- BNA3 (kynurenine--oxoglutarate transaminase)
- ALT1 (alanine transaminase ALT1)
- NDE1 (NADH-ubiquinone reductase (H(+)-translocating) NDE1)
- ICL2 (methylisocitrate lyase ICL2)
- FDH1 (formate dehydrogenase (NAD+))
- POT1 (acetyl-CoA C-acyltransferase)
- PXA2 (ATP-binding cassette long-chain fatty acid transporter PXA2)
- BAT2 (branched-chain-amino-acid transaminase BAT2)
- ARO8 (bifunctional 2-aminoadipate transaminase/aromatic-amino-acid:2-oxoglutarate transaminase)
- PDC1 (indolepyruvate decarboxylase 1)
- SNZ1 (pyridoxine biosynthesis protein SNZ1)
- GAD1 (glutamate decarboxylase GAD1)
- LYS1 (saccharopine dehydrogenase (NAD+, L-lysine-forming))
- AAT1 (aspartate transaminase AAT1)
- ADH5 (alcohol dehydrogenase ADH5)
- YER010C (bifunctional 4-hydroxy-4-methyl-2-oxoglutarate aldolase/oxaloacetate decarboxylase)
- PAD1 (phenylacrylic acid decarboxylase PAD1)
- PXP1 (putative indolepyruvate decarboxylase family protein)
- PXA1 (ATP-binding cassette long-chain fatty acid transporter PXA1)
- BDH2 (putative dehydrogenase BDH2)
- HIS5 (histidinol-phosphate transaminase)
- BNA7 (arylformamidase)
- NMA1 (nicotinamide-nucleotide adenylyltransferase NMA1)
- PUT1 (proline dehydrogenase)
- ASP1 (asparaginase ASP1)
- PAH1 (phosphatidate phosphatase PAH1)
- ILV1 (threonine ammonia-lyase ILV1)
- ASP3-3 (asparaginase ASP3-3)
- IDP3 (isocitrate dehydrogenase (NADP(+)) IDP3)
- GLY1 (threonine aldolase GLY1)
- CAR2 (ornithine-oxo-acid transaminase)
- SAM2 (methionine adenosyltransferase SAM2)
- THI3 (branched-chain-2-oxoacid decarboxylase THI3)
- DSD1 (D-serine ammonia-lyase DSD1)
- NDE2 (NADH-ubiquinone reductase (H(+)-translocating) NDE2)
- AAT2 (aspartate transaminase AAT2)
- PDC5 (indolepyruvate decarboxylase 5)
- ARO10 (phenylpyruvate decarboxylase ARO10)
- ASP3-1 (asparaginase ASP3-1)
- LAP3 (bleomycin hydrolase)
- CIT3 (citrate (Si)-synthase CIT3)
- UGA1 (4-aminobutyrate transaminase)
- BNA5 (kynureninase)
- GCV2 (glycine decarboxylase subunit P)
- MDH3 (malate dehydrogenase MDH3)
- ASP3-4 (asparaginase ASP3-4)
- BNA4 (kynurenine 3-monooxygenase)
- BNA6 (nicotinate-nucleotide diphosphorylase (carboxylating))
- QNS1 (glutamine-dependent NAD(+) synthetase)
- LPD1 (dihydrolipoyl dehydrogenase)
- BDH1 ((R,R)-butanediol dehydrogenase)
- HPA3 (D-amino-acid N-acetyltransferase)
- UGA2 (succinate-semialdehyde dehydrogenase (NAD(P)(+)))
- TES1 (palmitoyl-CoA hydrolase)
- PDH1 (putative 2-methylcitrate dehydratase)
- AIM45 (Aim45p)
- SNO1 (putative pyridoxal 5'-phosphate synthase)
- ANT1 (Ant1p)
- EEB1 (medium-chain fatty acid ethyl ester synthase/esterase)
- ARO80 (Aro80p)
- DLD2 (D-lactate dehydrogenase)
- BNA2 (dioxygenase BNA2)
- PDC6 (indolepyruvate decarboxylase 6)
- CHA1 (L-serine/L-threonine ammonia-lyase CHA1)
- ASP3-2 (asparaginase ASP3-2)
- POX1 (acyl-CoA oxidase)
- BNA1 (3-hydroxyanthranilate 3,4-dioxygenase)
- FAA2 (medium-chain fatty acid-CoA ligase FAA2)
- GDH2 (glutamate dehydrogenase (NAD(+)))
- MGL2 (putative carboxylic ester hydrolase)
- GOR1 (glyoxylate reductase)
- ARO9 (aromatic-amino-acid:2-oxoglutarate transaminase)
- GCV3 (glycine decarboxylase subunit H)
- NMA2 (nicotinamide-nucleotide adenylyltransferase NMA2)
- YJR154W (uncharacterized protein)
- IRC7 (cysteine-S-conjugate beta-lyase IRC7)
- CAR1 (arginase)
- GCV1 (glycine decarboxylase subunit T)

GO term: carboxylic acid catabolic process
The chemical reactions and pathways resulting in the breakdown of carboxylic acids, any organic acid containing one or more carboxyl (-COOH) groups.
Identifier: GO:0046395
Synonyms: carboxylic acid breakdown; carboxylic acid catabolism; carboxylic acid degradation
Parent terms: is a carboxylic acid metabolic process; is a small molecule catabolic process
Child terms with annotated genes: sulfur amino acid catabolic process (4); aromatic amino acid catabolic process (24); branched-chain amino acid catabolic process (15); dicarboxylic acid catabolic process (5); monocarboxylic acid catabolic process (44); proteinogenic amino acid catabolic process (56); non-proteinogenic amino acid catabolic process (5)
